# hsa-miR-6726-3p

Organism: Homo sapiens
Source: DIANA-TarBase v9

Targets supported by HITS-CLIP (2):
MFSD2B FKBP1B
